Organism: Nakaseomyces glabratus CBS 138
Source: Gene Ontology annotations
Aspect: molecular function
Evidence codes: IEA electronic annotation

Genes annotated directly (1):
- CAGL0C04631g: enables, IEA

GO term: phospholipid scramblase activity
Catalysis of the movement of phospholipids from one membrane bilayer leaflet to the other, by an ATP-independent mechanism.
Identifier: GO:0017128
Parent terms: is a intramembrane lipid carrier activity
